# trehalose biosynthetic process

Organism: Arabidopsis thaliana
Source: Gene Ontology annotations
Aspect: biological process
Evidence codes: IBA biological aspect of ancestor; IDA direct assay; IEA electronic annotation; IGI genetic interaction; IMP mutant phenotype; ISS sequence or structural similarity

The chemical reactions and pathways resulting in the formation of trehalose, a disaccharide that consists of two molecules of glucose and is isomeric with sucrose.

Genes annotated directly (7):
- ATTPPA (Haloacid dehalogenase-like hydrolase (HAD) superfamily protein): acts upstream of or within, IDA PMID:9681009 | involved in, IEA; IBA
- ATTPS6 (UDP-Glycosyltransferase / trehalose-phosphatase family protein): acts upstream of or within, IGI with SGD:S000000330 PMID:17981987 | involved in, IEA; IBA
- NAC042 (NAC domain containing protein 42): acts upstream of or within, IMP PMID:22345491
- TPPB (trehalose-6-phosphate phosphatase): acts upstream of or within, IDA PMID:9681009 | involved in, IEA; IBA
- TPS2 (trehalose-6-phosphate synthase): acts upstream of or within, ISS PMID:11701378 | involved in, IEA; IBA
- TPS3 (trehalose-phosphatase/synthase 3): acts upstream of or within, ISS PMID:11701378 | involved in, IEA; IBA
- TPS4 (trehalose-6-phosphatase synthase S4): acts upstream of or within, ISS PMID:11701378 | involved in, IEA; IBA

Genes annotated directly: involved in, IEA; IBA (15):
- TPS10
- TPPD (Haloacid dehalogenase-like hydrolase (HAD) superfamily protein)
- TPS1 (trehalose-6-phosphate synthase)
- TPS7 (trehalose-phosphatase/synthase 7)
- TPS11 (trehalose phosphatase/synthase 11)
- TPPE (Haloacid dehalogenase-like hydrolase (HAD) superfamily protein)
- TPPH (Haloacid dehalogenase-like hydrolase (HAD) superfamily protein)
- TPS8 (trehalose-6-phosphatase synthase S8)
- TPPC (Haloacid dehalogenase-like hydrolase (HAD) superfamily protein)
- TPS5 (trehalose phosphatase/synthase 5)
- TPS9 (trehalose-phosphatase/synthase 9)
- TPPG (Haloacid dehalogenase-like hydrolase (HAD) superfamily protein)
- TPPF (Haloacid dehalogenase-like hydrolase (HAD) superfamily protein)
- TPPI (Haloacid dehalogenase-like hydrolase (HAD) superfamily protein)
- TPPJ (Haloacid dehalogenase-like hydrolase (HAD) superfamily protein)

Identifier: GO:0005992
Synonyms: mycose biosynthesis; mycose biosynthetic process; mykose biosynthesis; mykose biosynthetic process; trehalose anabolism; trehalose biosynthesis
Parent terms: is a trehalose metabolic process; is a disaccharide biosynthetic process
